BIOCARTA_RACC_PATHWAY
Homo sapiens, MSigDB 2026.2.Hs, BioCarta pathways

Ion Channels and Their Functional Role in Vascular Endothelium

Members (15):
GUCY1A1, GNAS, KCNQ4, ADCY1, TRPC5, KCNQ3, KCNQ5, KCNQ2, TRPC4, GUCY1B2, NOS3, TRPV4, GUCY1B1, GUCY1A2, TRPC3
